chaperone
Homo sapiens, Harmonizome dataset GeneRIF Biological Term Annotations

Set type: biological term
Association: gene-biological term associations from literature-supported statements describing functions of genes
Measurement: association by literature curation

Genes (318):
A2M, ABCB1, ABCC6, ADORA1, AGO2, AGXT, AHR, AHSA1, AHSP, AICDA, AIP, AIPL1, ALDH2, ANKRD13C, APLF, APOBEC3G, APOE, APOM, APP, AR, ASF1A, ASF1B, ATOX1, ATP7A, ATP7B,
ATR, AVPR1A, AVPR2, AXL, B2M, BAG1, BAG3, BAG6, BCAP29, BCAP31, BCL2, BECN1, BIRC5, BRAF, BRCA1, C1GALT1, C1GALT1C1, CALR, CALU, CANX, CASP3, CBFB, CBX5, CCR5, CCS,
CDC37, CDC50A, CENPA, CENPB, CFL1, CFTR, CHAF1A, CHAF1B, CHEK1, CIITA, CLIP3, CLPB, CLPX, CLU, COX17, CREBBP, CRYAA, CRYAB, CSDE1, CTLA4, CUL5, CXCL8, DAXX, DCAF7, DDX39B,
DNAAF10, DNAJA1, DNAJA3, DNAJB1, DNAJB11, DNAJB2, DNAJB4, DNAJB6, DNAJC10, DNAJC14, DNAJC7, DNLZ, DRD1, DRD2, DYRK1A, E2F1, ECSIT, EGFR, EIF2AK3, ELANE, EP300, ERAL1, ERBB2, ERBB4, ERP29,
ESR1, F9, FAF1, FAS, FGB, FGFR3, FGL1, FKBP1A, FKBP3, FKBP4, FKBP5, FKBP8, FMR1, FXN, GET3, GJA1, GLA, GLB1, GPX7, GSK3B, H1-1, H3-3A, H3-3B, HACD3, HDAC1,
HDAC6, HEPACAM, HFE, HIF1A, HJURP, HLA-A, HLA-B, HLA-DOA, HNRNPD, HP, HSF1, HSP90AA1, HSP90AA2P, HSP90AB1, HSP90B1, HSPA1A, HSPA4, HSPA4L, HSPA5, HSPA8, HSPA9, HSPB1, HSPB8, HSPBP1, HSPD1,
HSPH1, HTT, HYOU1, HYPK, IER5, IFNG, IL10, IL1B, INS, IRAK1, IRF3, KCNC3, KCNE1, KCNH2, KCNQ1, KIR3DL1, KPNA1, LARP7, LCT, LDLR, LEP, LMAN2, LMF1, LRP5, LRP6,
LRRK2, MAP3K3, MAP3K7, MAPK1, MAPK7, MAPT, MC4R, MDM2, MEN1, MESD, MLC1, MMAA, MMUT, MTREX, MTRR, MUC1, MYO10, MYOC, NDUFAF1, NEWENTRY, NFKB1, NOD1, NOLC1, NPM1, NPM3,
NQO1, NR3C1, NRG1, NTF3, NTRK3, NUDC, NUDCD2, NVL, NXF1, OPRD1, OSM, P4HB, PACRG, PACS2, PAFAH1B1, PARK7, PARP1, PCBP1, PCBP2, PCSK9, PDIA2, PDIA3, PDIA6, PDILT, PDRG1,
PDXP, PEX19, PEX3, PFDN2, PFDN6, PGR, PHB1, PI4KA, PI4KB, PIH1D1, PIK3C3, PNCK, POLG, POLR2E, PPIA, PPIB, PPID, PPP5C, PRDX1, PRDX6, PRNP, PSMG3, PTGES3, PWP1, RAD1,
RANBP2, RBBP4, RHO, RIC3, RO60, RP2, RPAP3, RPL13A, RTN4, RUVBL1, RUVBL2, S100A1, SCG5, SCO1, SERPINH1, SET, SFTPC, SGK3, SI, SIGMAR1, SLC13A2, SLC16A1, SLC4A1, SMYD2, SNCA,
SOD1, SOD2, SOD3, SPTA1, SPTB, SPTY2D1, SRC, SSB, SSRP1, STUB1, SUPT16H, SUPT6H, SVBP, TAPBP, TBCE, TBK1, TCP1, TNK2, TNP2, TOR1A, TP53, TP73, TPM3, TPO, TRAP1,
TRAT1, TSPY1, TTC9, TTN, TUBA1B, UBE2I, UBQLN1, UNC45B, URI1, USP19, UTP3, UXT, VASH1, VCAM1, VCP, WWOX, XIAP, YWHAE
